Organism: Homo sapiens
Source: miEAA, NPInter mature

microRNAs (16):
hsa-miR-1252-5p, hsa-miR-1288-3p, hsa-miR-193b-3p, hsa-miR-2278, hsa-miR-23b-3p, hsa-miR-3179, hsa-miR-3199, hsa-miR-324-3p, hsa-miR-4261, hsa-miR-4323, hsa-miR-509-3-5p, hsa-miR-512-3p, hsa-miR-513b-5p, hsa-miR-603, hsa-miR-615-3p, hsa-miR-935

microRNA set: CUL4A
